Organism: Schizosaccharomyces pombe
Source: PomBase single-locus phenotype annotations

Genes whose perturbation gives this phenotype (2):
- myo52 (myosin type V): myo52delta (deletion, microscopy) PMID:27082518
- for3 (formin For3): for3delta (deletion, microscopy) PMID:27082518

Further genes annotated to more specific terms (9):
apm1, orb6, pdr16, pob1, rho3, sec3, sec8, trs120, ypt2

Phenotype: abnormal exocytosis during vegetative growth
A cellular process phenotype observed in the vegetative growth phase of the life cycle in which exocytosis is abnormal. Exocytosis is the release of intracellular molecules (e.g. hormones, matrix proteins) contained within a membrane-bounded vesicle by fusion of the vesicle with the plasma membrane of a cell. A phenotype may affect exocytosis of all cargoes, or of specific cargo such as a particular protein.
Identifier: FYPO:0002089
Synonyms: exocytosis defects during vegetative growth
Parent terms: is a abnormal vesicle-mediated transport during vegetative growth; is a abnormal exocytosis
Child terms with annotated genes: decreased exocytosis during vegetative growth (9)
